Phenotype: haploinsufficient (part 2 of 12)
Species: Saccharomyces cerevisiae S288C
Database: Saccharomyces Genome Database phenotype annotations
Description: The heterozygous diploid displays a decreased growth rate relative to a diploid that is homozygous wild type at that locus.
Identifier: APO:0000152
Parent terms: is a fitness
Child terms with annotated genes: haploinsufficient (NVP-BHS345) (21)
Aspect: observable

Genes whose perturbation gives this phenotype, continued:
- SMY1: null, heterozygous diploid, competitive growth, turbidostat growth in FPM medium, Relative growth score: -0.0047 PMID:22244311
- HDA3: null, heterozygous diploid, competitive growth, turbidostat growth in FPM medium, Relative growth score: -0.0041 PMID:22244311
- CIN8: null, heterozygous diploid, competitive growth, turbidostat growth in FPM medium, Relative growth score: -0.004 PMID:22244311
- RPS19A (40S ribosomal protein eS19 RPS19A): null, heterozygous diploid, competitive growth PMID:15716499; null, heterozygous diploid, competitive growth, turbidostat growth in FPM medium, Relative growth score: -0.0095 PMID:22244311
- PUT2: null, heterozygous diploid, competitive growth, turbidostat growth in FPM medium, Relative growth score: -0.0039 PMID:22244311; null, heterozygous diploid, competitive growth, conditions that mimic Phase I of a batch fermentation (equiv PMID:24040173
- PSG1: null, heterozygous diploid, competitive growth, turbidostat growth in FPM medium, Relative growth score: -0.0102 PMID:22244311
- XDJ1: null, heterozygous diploid, competitive growth, conditions that mimic Phase I of a batch fermentation (equiv PMID:24040173
- OCA4: null, heterozygous diploid, competitive growth, turbidostat growth in FPM medium, Relative growth score: -0.0039 PMID:22244311
- RRT5: null, heterozygous diploid, competitive growth, turbidostat growth in FPM medium, Relative growth score: -0.0054 PMID:22244311
- RPS10A: null, heterozygous diploid, competitive growth PMID:15716499
- PXR1: null, heterozygous diploid, competitive growth, turbidostat growth in FPM medium, Relative growth score: -0.0053 PMID:22244311
- CDC34: null, heterozygous diploid, systematic mutation set PMID:29768403
- MCM2: null, heterozygous diploid, competitive growth PMID:15716499; null, heterozygous diploid, systematic mutation set PMID:29768403
- CBC2: null, heterozygous diploid, competitive growth, turbidostat growth in FPM medium, Relative growth score: -0.0028 PMID:22244311
- RPS29A: null, heterozygous diploid, competitive growth PMID:15716499; null, heterozygous diploid, competitive growth, turbidostat growth in FPM medium, Relative growth score: -0.0084 PMID:22244311
- RKI1: null, heterozygous diploid, systematic mutation set PMID:29768403
- CAJ1 (Caj1p): null, heterozygous diploid, competitive growth, turbidostat growth in FPM medium, Relative growth score: -0.0051 PMID:22244311
- MED11: null, heterozygous diploid, systematic mutation set PMID:29768403
- NOP15: null, heterozygous diploid, competitive growth PMID:15716499; null, heterozygous diploid, competitive growth, turbidostat growth in FPM medium, Relative growth score: -0.0042 PMID:22244311; null, heterozygous diploid, systematic mutation set PMID:29768403
- TFC7: null, heterozygous diploid, competitive growth, turbidostat growth in FPM medium, Relative growth score: -0.0041 PMID:22244311
- RRG1: null, heterozygous diploid, competitive growth, turbidostat growth in FPM medium, Relative growth score: -0.0031 PMID:22244311
- NSE5: null, heterozygous diploid, competitive growth, conditions that mimic Phase I of a batch fermentation (equiv PMID:24040173; null, heterozygous diploid, systematic mutation set PMID:29768403
- UFE1: null, heterozygous diploid, systematic mutation set PMID:29768403
- DUG3 (glutamine amidotransferase subunit DUG3): null, heterozygous diploid, competitive growth, turbidostat growth in FPM medium, Relative growth score: -0.0033 PMID:22244311
- YLL047W: null, heterozygous diploid, competitive growth, turbidostat growth in FPM medium, Relative growth score: -0.004 PMID:22244311
- YCF1: null, heterozygous diploid, competitive growth, turbidostat growth in FPM medium, Relative growth score: -0.0057 PMID:22244311
- MTW1: null, heterozygous diploid, competitive growth, turbidostat growth in FPM medium, Relative growth score: -0.0084 PMID:22244311
- CTF13: null, heterozygous diploid, competitive growth, turbidostat growth in FPM medium, Relative growth score: -0.0046 PMID:22244311; null, heterozygous diploid, systematic mutation set PMID:29768403
- BOI1: null, heterozygous diploid, competitive growth, turbidostat growth in FPM medium, Relative growth score: -0.0046 PMID:22244311
- YME1: null, heterozygous diploid, competitive growth, turbidostat growth in FPM medium, Relative growth score: -0.0034 PMID:22244311
- YLR365W: null, heterozygous diploid, competitive growth, turbidostat growth in FPM medium, Relative growth score: -0.0048 PMID:22244311
- DAT1: null, heterozygous diploid, competitive growth, conditions that mimic Phase I of a batch fermentation (equiv PMID:24040173
- RPS28B: null, heterozygous diploid, competitive growth, turbidostat growth in FPM medium, Relative growth score: -0.0046 PMID:22244311
- PCL6: null, heterozygous diploid, competitive growth, turbidostat growth in FPM medium, Relative growth score: -0.0065 PMID:22244311
- IDI1: null, heterozygous diploid, competitive growth, turbidostat growth in FPM medium, Relative growth score: -0.0049 PMID:22244311; null, heterozygous diploid, competitive growth, conditions that mimic Phase II of a batch fermentation (equi PMID:24040173
- ABF1: null, heterozygous diploid, systematic mutation set PMID:29768403
- UBA1: null, heterozygous diploid, systematic mutation set PMID:29768403
- SGV1: null, heterozygous diploid, systematic mutation set PMID:29768403
- MRPL31: null, heterozygous diploid, competitive growth, turbidostat growth in FPM medium, Relative growth score: -0.0038 PMID:22244311
- DDI2: null, heterozygous diploid, competitive growth, turbidostat growth in FPM medium, Relative growth score: -0.0059 PMID:22244311; null, heterozygous diploid, competitive growth, conditions that mimic Phase II of a batch fermentation (equi PMID:24040173
- SLX8: null, heterozygous diploid, competitive growth, turbidostat growth in FPM medium, Relative growth score: -0.0101 PMID:22244311
- AOS1 (E1 ubiquitin-activating protein AOS1): null, heterozygous diploid, competitive growth, turbidostat growth in FPM medium, Relative growth score: -0.0093 PMID:22244311
- PET100 (Pet100p): null, heterozygous diploid, competitive growth, turbidostat growth in FPM medium, Relative growth score: -0.0041 PMID:22244311
- HSP30: null, heterozygous diploid, competitive growth, turbidostat growth in FPM medium, Relative growth score: -0.0036 PMID:22244311
- ELP2: null, heterozygous diploid, competitive growth, turbidostat growth in FPM medium, Relative growth score: -0.0056 PMID:22244311
- RPL43B: null, heterozygous diploid, competitive growth, turbidostat growth in FPM medium, Relative growth score: -0.0035 PMID:22244311
- YPL162C: null, heterozygous diploid, competitive growth, turbidostat growth in FPM medium, Relative growth score: -0.0068 PMID:22244311
- LDM1: null, heterozygous diploid, competitive growth, turbidostat growth in FPM medium, Relative growth score: -0.0033 PMID:22244311
- YHL037C: null, heterozygous diploid, competitive growth, turbidostat growth in FPM medium, Relative growth score: -0.0044 PMID:22244311; null, heterozygous diploid, competitive growth, conditions that mimic Phase II of a batch fermentation (equi PMID:24040173
- UGX2: null, heterozygous diploid, competitive growth, turbidostat growth in FPM medium, Relative growth score: -0.0027 PMID:22244311
- HEM1: null, heterozygous diploid, systematic mutation set PMID:29768403
- YDL163W: null, heterozygous diploid, systematic mutation set PMID:29768403
- GSP1: null, heterozygous diploid, competitive growth, turbidostat growth in FPM medium, Relative growth score: -0.0267 PMID:22244311; null, heterozygous diploid, systematic mutation set PMID:29768403
- YGL039W: null, heterozygous diploid, competitive growth, turbidostat growth in FPM medium, Relative growth score: -0.0032 PMID:22244311
- SMC4: null, heterozygous diploid, systematic mutation set PMID:29768403
- STB6: null, heterozygous diploid, competitive growth, turbidostat growth in FPM medium, Relative growth score: -0.0052 PMID:22244311
- PET191: null, heterozygous diploid, competitive growth, turbidostat growth in FPM medium, Relative growth score: -0.0025 PMID:22244311
- PEX7: null, heterozygous diploid, competitive growth, turbidostat growth in FPM medium, Relative growth score: -0.0039 PMID:22244311
- TIM10: null, heterozygous diploid, competitive growth, conditions that mimic Phase II of a batch fermentation (equi PMID:24040173
- TSC10: null, heterozygous diploid, competitive growth PMID:15716499
- PGK1: null, heterozygous diploid, competitive growth, turbidostat growth in FPM medium, Relative growth score: -0.0027 PMID:22244311; null, heterozygous diploid, systematic mutation set PMID:29768403
- SCP160: null, heterozygous diploid, competitive growth, turbidostat growth in FPM medium, Relative growth score: -0.0028 PMID:22244311
- DCV1: null, heterozygous diploid, competitive growth, turbidostat growth in FPM medium, Relative growth score: -0.0023 PMID:22244311
- SLM5: null, heterozygous diploid, competitive growth, turbidostat growth in FPM medium, Relative growth score: -0.0142 PMID:22244311
- EIS1: null, heterozygous diploid, competitive growth, turbidostat growth in FPM medium, Relative growth score: -0.0074 PMID:22244311
- DDR48: null, heterozygous diploid, competitive growth, turbidostat growth in FPM medium, Relative growth score: -0.0029 PMID:22244311
- MPC3 (mitochondrial pyruvate carrier): null, heterozygous diploid, competitive growth, turbidostat growth in FPM medium, Relative growth score: -0.0031 PMID:22244311
- PRP46: null, heterozygous diploid, competitive growth, turbidostat growth in FPM medium, Relative growth score: -0.0023 PMID:22244311; null, heterozygous diploid, competitive growth, conditions that mimic Phase I of a batch fermentation (equiv PMID:24040173
- YFH1: null, heterozygous diploid, competitive growth, turbidostat growth in FPM medium, Relative growth score: -0.0032 PMID:22244311
- MRS2: null, heterozygous diploid, competitive growth, turbidostat growth in FPM medium, Relative growth score: -0.0039 PMID:22244311
- ATC1: null, heterozygous diploid, competitive growth PMID:15716499; null, heterozygous diploid, competitive growth, turbidostat growth in FPM medium, Relative growth score: -0.0114 PMID:22244311
- TPO5: null, heterozygous diploid, competitive growth, turbidostat growth in FPM medium, Relative growth score: -0.0047 PMID:22244311
- YLR326W: null, heterozygous diploid, competitive growth, turbidostat growth in FPM medium, Relative growth score: -0.0048 PMID:22244311
- SEC31: null, heterozygous diploid, systematic mutation set PMID:29768403
- SAH1: null, heterozygous diploid, systematic mutation set PMID:29768403
- HCM1: null, heterozygous diploid, competitive growth, turbidostat growth in FPM medium, Relative growth score: -0.0228 PMID:22244311
- ASF1: null, heterozygous diploid, competitive growth, turbidostat growth in FPM medium, Relative growth score: -0.004 PMID:22244311
- RPL8A: null, heterozygous diploid, competitive growth, turbidostat growth in FPM medium, Relative growth score: -0.0029 PMID:22244311; null, heterozygous diploid, competitive growth, conditions that mimic Phase II of a batch fermentation (equi PMID:24040173
- RPL34A: null, heterozygous diploid, competitive growth PMID:15716499; null, heterozygous diploid, competitive growth, turbidostat growth in FPM medium, Relative growth score: -0.0153 PMID:22244311
- YFR056C: null, heterozygous diploid, competitive growth, turbidostat growth in FPM medium, Relative growth score: -0.0042 PMID:22244311
- PXP3: null, heterozygous diploid, competitive growth, turbidostat growth in FPM medium, Relative growth score: -0.0051 PMID:22244311
- HXT12: null, heterozygous diploid, competitive growth, turbidostat growth in FPM medium, Relative growth score: -0.0042 PMID:22244311
- RPP1: null, heterozygous diploid, competitive growth PMID:15716499
- SEC17: null, heterozygous diploid, competitive growth, conditions that mimic Phase I of a batch fermentation (equiv PMID:24040173
- RPL13B: null, heterozygous diploid, competitive growth PMID:15716499; null, heterozygous diploid, competitive growth, turbidostat growth in FPM medium, Relative growth score: -0.0268 PMID:22244311
- PIK1: null, heterozygous diploid, competitive growth, turbidostat growth in FPM medium, Relative growth score: -0.0086 PMID:22244311; null, heterozygous diploid, systematic mutation set PMID:29768403
- YGL109W: null, heterozygous diploid, competitive growth, turbidostat growth in FPM medium, Relative growth score: -0.006 PMID:22244311
- AAT1: null, heterozygous diploid, competitive growth, turbidostat growth in FPM medium, Relative growth score: -0.0021 PMID:22244311
- NPP1: null, heterozygous diploid, competitive growth, turbidostat growth in FPM medium, Relative growth score: -0.0168 PMID:22244311
- FIP1: null, heterozygous diploid, competitive growth, turbidostat growth in FPM medium, Relative growth score: -0.0063 PMID:22244311
- WSS1: null, heterozygous diploid, competitive growth, turbidostat growth in FPM medium, Relative growth score: -0.0043 PMID:22244311
- DCS2: null, heterozygous diploid, competitive growth, turbidostat growth in FPM medium, Relative growth score: -0.0097 PMID:22244311
- TEN1: null, heterozygous diploid, systematic mutation set PMID:29768403
- YET3 (Yet3p): null, heterozygous diploid, competitive growth, turbidostat growth in FPM medium, Relative growth score: -0.0113 PMID:22244311
- TEM1: null, heterozygous diploid, systematic mutation set PMID:29768403
- TOM70: null, heterozygous diploid, competitive growth, turbidostat growth in FPM medium, Relative growth score: -0.0031 PMID:22244311
- UBX7 (Ubx7p): null, heterozygous diploid, competitive growth, turbidostat growth in FPM medium, Relative growth score: -0.003 PMID:22244311
- SOP4: null, heterozygous diploid, competitive growth, turbidostat growth in FPM medium, Relative growth score: -0.0052 PMID:22244311
- BLI1: null, heterozygous diploid, competitive growth, turbidostat growth in FPM medium, Relative growth score: -0.0058 PMID:22244311
- NBP35: null, heterozygous diploid, systematic mutation set PMID:29768403
- YPF1: null, heterozygous diploid, competitive growth, turbidostat growth in FPM medium, Relative growth score: -0.004 PMID:22244311
- YPL257W: null, heterozygous diploid, competitive growth, turbidostat growth in FPM medium, Relative growth score: -0.003 PMID:22244311
- TIM44 (protein translocase subunit TIM44): null, heterozygous diploid, systematic mutation set PMID:29768403
- THS1: null, heterozygous diploid, competitive growth, turbidostat growth in FPM medium, Relative growth score: -0.0026 PMID:22244311
- RAD33: null, heterozygous diploid, competitive growth, turbidostat growth in FPM medium, Relative growth score: -0.0047 PMID:22244311
- POP2: null, heterozygous diploid, competitive growth, turbidostat growth in FPM medium, Relative growth score: -0.0053 PMID:22244311
- SLT2: null, heterozygous diploid, competitive growth, turbidostat growth in FPM medium, Relative growth score: -0.0058 PMID:22244311
- EBP2: null, heterozygous diploid, systematic mutation set PMID:29768403
- KIN4 (putative serine/threonine protein kinase KIN4): null, heterozygous diploid, competitive growth, turbidostat growth in FPM medium, Relative growth score: -0.0044 PMID:22244311
- HSP60: null, heterozygous diploid, competitive growth, turbidostat growth in FPM medium, Relative growth score: -0.0042 PMID:22244311; null, heterozygous diploid, systematic mutation set PMID:29768403
- DOC1: null, heterozygous diploid, competitive growth, turbidostat growth in FPM medium, Relative growth score: -0.0041 PMID:22244311
- FAS2: null, heterozygous diploid, competitive growth, turbidostat growth in FPM medium, Relative growth score: -0.0043 PMID:22244311
- RRP3: null, heterozygous diploid, competitive growth, turbidostat growth in FPM medium, Relative growth score: -0.0026 PMID:22244311
- YML057C-A: null, heterozygous diploid, competitive growth, turbidostat growth in FPM medium, Relative growth score: -0.0056 PMID:22244311; null, heterozygous diploid, competitive growth, conditions that mimic Phase I of a batch fermentation (equiv PMID:24040173; null, heterozygous diploid, competitive growth, conditions that mimic Phase II of a batch fermentation (equi PMID:24040173
- SAC3: null, heterozygous diploid, competitive growth, turbidostat growth in FPM medium, Relative growth score: -0.0048 PMID:22244311
- VIK1: null, heterozygous diploid, competitive growth, turbidostat growth in FPM medium, Relative growth score: -0.0045 PMID:22244311
- VAM10: null, heterozygous diploid, competitive growth, turbidostat growth in FPM medium, Relative growth score: -0.003 PMID:22244311
- CDC73: null, heterozygous diploid, competitive growth, turbidostat growth in FPM medium, Relative growth score: -0.0087 PMID:22244311
- ALD2: null, heterozygous diploid, competitive growth, turbidostat growth in FPM medium, Relative growth score: -0.0057 PMID:22244311
- MRPS17 (mitochondrial 37S ribosomal protein uS17m MRPS17): null, heterozygous diploid, competitive growth, turbidostat growth in FPM medium, Relative growth score: -0.0037 PMID:22244311
- SNQ2: null, heterozygous diploid, competitive growth, conditions that mimic Phase I of a batch fermentation (equiv PMID:24040173
- RNA14: null, heterozygous diploid, competitive growth PMID:15716499; null, heterozygous diploid, systematic mutation set PMID:29768403
- PTK1: null, heterozygous diploid, competitive growth, turbidostat growth in FPM medium, Relative growth score: -0.0019 PMID:22244311
- ZNG1 (GTP-dependent zinc transferase): null, heterozygous diploid, competitive growth, turbidostat growth in FPM medium, Relative growth score: -0.0037 PMID:22244311
- DAD2: null, heterozygous diploid, systematic mutation set PMID:29768403
- YKR104W: null, heterozygous diploid, competitive growth, turbidostat growth in FPM medium, Relative growth score: -0.0051 PMID:22244311
- CHS2: null, heterozygous diploid, systematic mutation set PMID:29768403
- YML100W-A (uncharacterized protein): null, heterozygous diploid, competitive growth, turbidostat growth in FPM medium, Relative growth score: -0.0072 PMID:22244311
- BDP1 (transcription factor TFIIIB subunit BDP1): null, heterozygous diploid, competitive growth, turbidostat growth in FPM medium, Relative growth score: -0.0028 PMID:22244311; null, heterozygous diploid, systematic mutation set PMID:29768403
- YJR142W: null, heterozygous diploid, competitive growth, turbidostat growth in FPM medium, Relative growth score: -0.0051 PMID:22244311
- YOR131C: null, heterozygous diploid, competitive growth, turbidostat growth in FPM medium, Relative growth score: -0.0068 PMID:22244311
- TMN2: null, heterozygous diploid, competitive growth, turbidostat growth in FPM medium, Relative growth score: -0.004 PMID:22244311
- ASH1: null, heterozygous diploid, competitive growth, turbidostat growth in FPM medium, Relative growth score: -0.0062 PMID:22244311
- NOP7: null, heterozygous diploid, competitive growth, turbidostat growth in FPM medium, Relative growth score: -0.0045 PMID:22244311
- MRL1: null, heterozygous diploid, competitive growth, turbidostat growth in FPM medium, Relative growth score: -0.0043 PMID:22244311
- PHO86 (Pho86p): null, heterozygous diploid, competitive growth, turbidostat growth in FPM medium, Relative growth score: -0.008 PMID:22244311
- YAL004W: null, heterozygous diploid, competitive growth, conditions that mimic Phase I of a batch fermentation (equiv PMID:24040173
- RPC19 (DNA-directed RNA polymerase core subunit RPC19): null, heterozygous diploid, systematic mutation set PMID:29768403
- YOL075C: null, heterozygous diploid, competitive growth, turbidostat growth in FPM medium, Relative growth score: -0.0042 PMID:22244311
- MDJ2: null, heterozygous diploid, competitive growth, turbidostat growth in FPM medium, Relative growth score: -0.0039 PMID:22244311
- RPP0: null, heterozygous diploid, competitive growth, turbidostat growth in FPM medium, Relative growth score: -0.0059 PMID:22244311; null, heterozygous diploid, systematic mutation set PMID:29768403
- YAP6: null, heterozygous diploid, competitive growth, turbidostat growth in FPM medium, Relative growth score: -0.0046 PMID:22244311
- NOP8: null, heterozygous diploid, systematic mutation set PMID:29768403
- RPS30A (40S ribosomal protein eS30 RPS30A): null, heterozygous diploid, competitive growth PMID:15716499
- SWI5: null, heterozygous diploid, competitive growth, turbidostat growth in FPM medium, Relative growth score: -0.005 PMID:22244311
- RMD1: null, heterozygous diploid, competitive growth, turbidostat growth in FPM medium, Relative growth score: -0.0067 PMID:22244311
- AIM29: null, heterozygous diploid, competitive growth, turbidostat growth in FPM medium, Relative growth score: -0.0036 PMID:22244311
- LUC7: null, heterozygous diploid, systematic mutation set PMID:29768403
- PTC3: null, heterozygous diploid, competitive growth, conditions that mimic Phase I of a batch fermentation (equiv PMID:24040173
- GTR2: null, heterozygous diploid, competitive growth, conditions that mimic Phase I of a batch fermentation (equiv PMID:24040173
- KAP120: null, heterozygous diploid, competitive growth, conditions that mimic Phase I of a batch fermentation (equiv PMID:24040173
- RCM1: null, heterozygous diploid, competitive growth, turbidostat growth in FPM medium, Relative growth score: -0.0032 PMID:22244311
- RBG2: null, heterozygous diploid, competitive growth, turbidostat growth in FPM medium, Relative growth score: -0.005 PMID:22244311
- YNR021W: null, heterozygous diploid, competitive growth, turbidostat growth in FPM medium, Relative growth score: -0.0075 PMID:22244311
- YGR273C: null, heterozygous diploid, competitive growth, turbidostat growth in FPM medium, Relative growth score: -0.0029 PMID:22244311
- PBR1: null, heterozygous diploid, competitive growth, conditions that mimic Phase II of a batch fermentation (equi PMID:24040173; null, heterozygous diploid, systematic mutation set PMID:29768403
- QRI1: null, heterozygous diploid, systematic mutation set PMID:29768403
- YHR033W: null, heterozygous diploid, competitive growth, turbidostat growth in FPM medium, Relative growth score: -0.0027 PMID:22244311
- TUP1: null, heterozygous diploid, competitive growth, turbidostat growth in FPM medium, Relative growth score: -0.0141 PMID:22244311
- ORC5: null, heterozygous diploid, competitive growth, turbidostat growth in FPM medium, Relative growth score: -0.0034 PMID:22244311
- BUD28: null, heterozygous diploid, competitive growth, turbidostat growth in FPM medium, Relative growth score: -0.0105 PMID:22244311
- ENT1 (epsin): null, heterozygous diploid, competitive growth, turbidostat growth in FPM medium, Relative growth score: -0.0044 PMID:22244311
- YPT6: null, heterozygous diploid, competitive growth, turbidostat growth in FPM medium, Relative growth score: -0.0058 PMID:22244311
- PCT1: null, heterozygous diploid, competitive growth, turbidostat growth in FPM medium, Relative growth score: -0.0063 PMID:22244311; null, heterozygous diploid, competitive growth, conditions that mimic Phase II of a batch fermentation (equi PMID:24040173
- CWC23: null, heterozygous diploid, competitive growth, turbidostat growth in FPM medium, Relative growth score: -0.0087 PMID:22244311
- MIC26: null, heterozygous diploid, competitive growth, turbidostat growth in FPM medium, Relative growth score: -0.0033 PMID:22244311
- SWF1: null, heterozygous diploid, competitive growth, turbidostat growth in FPM medium, Relative growth score: -0.0036 PMID:22244311
- PTC5: null, heterozygous diploid, competitive growth, turbidostat growth in FPM medium, Relative growth score: -0.0033 PMID:22244311
- SEN1 (DNA/RNA helicase SEN1): null, heterozygous diploid, competitive growth, turbidostat growth in FPM medium, Relative growth score: -0.0042 PMID:22244311
- SAS10 (rRNA-processing protein SAS10): null, heterozygous diploid, competitive growth, turbidostat growth in FPM medium, Relative growth score: -0.0033 PMID:22244311
- RPA49: null, heterozygous diploid, competitive growth, turbidostat growth in FPM medium, Relative growth score: -0.003 PMID:22244311
- YMR206W: null, heterozygous diploid, competitive growth, turbidostat growth in FPM medium, Relative growth score: -0.0046 PMID:22244311
- YPR077C: null, heterozygous diploid, competitive growth, turbidostat growth in FPM medium, Relative growth score: -0.0058 PMID:22244311
- YBT1: null, heterozygous diploid, competitive growth, turbidostat growth in FPM medium, Relative growth score: -0.0026 PMID:22244311
- AKR2: null, heterozygous diploid, competitive growth, conditions that mimic Phase II of a batch fermentation (equi PMID:24040173
- YJL043W: null, heterozygous diploid, competitive growth, turbidostat growth in FPM medium, Relative growth score: -0.0026 PMID:22244311
- CBP6: null, heterozygous diploid, competitive growth, turbidostat growth in FPM medium, Relative growth score: -0.0049 PMID:22244311
- CAF40: null, heterozygous diploid, competitive growth, turbidostat growth in FPM medium, Relative growth score: -0.0026 PMID:22244311
- BIO4: null, heterozygous diploid, competitive growth, turbidostat growth in FPM medium, Relative growth score: -0.007 PMID:22244311
- YDR154C: null, heterozygous diploid, competitive growth, turbidostat growth in FPM medium, Relative growth score: -0.0055 PMID:22244311
- IST3: null, heterozygous diploid, competitive growth PMID:15716499; null, heterozygous diploid, competitive growth, turbidostat growth in FPM medium, Relative growth score: -0.0048 PMID:22244311
- TIF4631: null, heterozygous diploid, competitive growth, turbidostat growth in FPM medium, Relative growth score: -0.0071 PMID:22244311
- RPL21B: null, heterozygous diploid, competitive growth, turbidostat growth in FPM medium, Relative growth score: -0.0066 PMID:22244311
- NIC96: null, heterozygous diploid, competitive growth PMID:15716499; null, heterozygous diploid, systematic mutation set PMID:29768403
- SSE1: null, heterozygous diploid, competitive growth, turbidostat growth in FPM medium, Relative growth score: -0.0052 PMID:22244311
- HPR1: null, heterozygous diploid, competitive growth, turbidostat growth in FPM medium, Relative growth score: -0.0049 PMID:22244311
- MPE1 (cleavage polyadenylation factor subunit MPE1): null, heterozygous diploid, competitive growth, turbidostat growth in FPM medium, Relative growth score: -0.0054 PMID:22244311; null, heterozygous diploid, systematic mutation set PMID:29768403
- DCW1 (putative mannan endo-1,6-alpha-mannosidase): null, heterozygous diploid, competitive growth, turbidostat growth in FPM medium, Relative growth score: -0.0031 PMID:22244311
- RPS15: null, heterozygous diploid, competitive growth PMID:15716499; null, heterozygous diploid, competitive growth, turbidostat growth in FPM medium, Relative growth score: -0.029 PMID:22244311; null, heterozygous diploid, systematic mutation set PMID:29768403
- MDM30: null, heterozygous diploid, competitive growth, turbidostat growth in FPM medium, Relative growth score: -0.0051 PMID:22244311
- ICL2: null, heterozygous diploid, competitive growth, turbidostat growth in FPM medium, Relative growth score: -0.0043 PMID:22244311
- TOS7: null, heterozygous diploid, competitive growth, turbidostat growth in FPM medium, Relative growth score: -0.0059 PMID:22244311
- NOP2 (rRNA (cytosine-C5-)-methyltransferase NOP2): null, heterozygous diploid, competitive growth PMID:15716499; null, heterozygous diploid, competitive growth, turbidostat growth in FPM medium, Relative growth score: -0.01 PMID:22244311
- UTP15: null, heterozygous diploid, competitive growth PMID:15716499; null, heterozygous diploid, systematic mutation set PMID:29768403
- PEX11: null, heterozygous diploid, competitive growth, turbidostat growth in FPM medium, Relative growth score: -0.0046 PMID:22244311
- SRP1: null, heterozygous diploid, competitive growth, conditions that mimic Phase I of a batch fermentation (equiv PMID:24040173
- YGR117C: null, heterozygous diploid, competitive growth, turbidostat growth in FPM medium, Relative growth score: -0.0033 PMID:22244311
- DFM1: null, heterozygous diploid, competitive growth, turbidostat growth in FPM medium, Relative growth score: -0.0039 PMID:22244311
- TIM54: null, heterozygous diploid, systematic mutation set PMID:29768403
- LCD1: null, heterozygous diploid, competitive growth, turbidostat growth in FPM medium, Relative growth score: -0.0075 PMID:22244311
- GOS1: null, heterozygous diploid, competitive growth, turbidostat growth in FPM medium, Relative growth score: -0.0079 PMID:22244311
- NDC80: null, heterozygous diploid, systematic mutation set PMID:29768403
- PUP1: null, heterozygous diploid, systematic mutation set PMID:29768403
- YBL081W: null, heterozygous diploid, competitive growth, turbidostat growth in FPM medium, Relative growth score: -0.0054 PMID:22244311
- RMP1: null, heterozygous diploid, systematic mutation set PMID:29768403
- OLE1: null, heterozygous diploid, systematic mutation set PMID:29768403
- AIR1: null, heterozygous diploid, competitive growth, turbidostat growth in FPM medium, Relative growth score: -0.0048 PMID:22244311
- GLC7: null, heterozygous diploid, competitive growth PMID:15716499; null, heterozygous diploid, competitive growth, turbidostat growth in FPM medium, Relative growth score: -0.0124 PMID:22244311; null, heterozygous diploid, systematic mutation set PMID:29768403
- YDR187C: null, heterozygous diploid, systematic mutation set PMID:29768403
- YEL045C: null, heterozygous diploid, competitive growth, turbidostat growth in FPM medium, Relative growth score: -0.0088 PMID:22244311
